Organism: Macaca mulatta
Source: Gene Ontology annotations
Aspect: cellular component
Evidence codes: IBA biological aspect of ancestor; IEA electronic annotation

Genes annotated directly (2):
- POLG2: part of, IBA; IEA
- POLG: part of, IBA; IEA

GO term: gamma DNA polymerase complex
A DNA polymerase complex consisting of a large subunit, responsible for the catalytic activities, and a small accessory subunit. Functions in the replication and repair of mitochondrial DNA.
Identifier: GO:0005760
Parent terms: is a DNA polymerase complex; is a mitochondrial protein-containing complex; part of mitochondrial matrix
